Organism: Homo sapiens
Source: DSigDB
Evidence: ChEMBL activity

Targets (3):
- EHMT2 (euchromatic histone lysine methyltransferase 2): Potency 10000.0 nM; Potency 14125.4 nM; Potency 5623.4 nM
- HTR1A (5-hydroxytryptamine receptor 1A): EC50 1075.0 nM
- MAPT (microtubule associated protein tau): Potency 25118.9 nM

Compound: Methysergide maleate
